# Amelanotic Skin Melanoma

Organism: Homo sapiens
Source: DisGeNET, all sources
Class: Neoplastic Process

Score below 0.1, mostly text-mined (13):
TYR, MC1R, BRAF, KIT, DST, CDK4, CDKN2A, CTSB, MYC, PTH, SOX10, TFPI2, CD163

UMLS: C0349515
